urothelial cell proliferation (GO:0050674)
Mus musculus, miEAA, GO Annotations indirect mature

microRNAs (10):
mmu-miR-17-5p, mmu-miR-185-5p, mmu-miR-1943-5p, mmu-miR-20a-5p, mmu-miR-31-5p, mmu-miR-338-3p, mmu-miR-3473a, mmu-miR-494-3p, mmu-miR-758-3p, mmu-miR-882
